GO term: double-strand break repair via homologous recombination
Species: Homo sapiens
Database: Gene Ontology annotations
Description: The error-free repair of a double-strand break in DNA in which the broken DNA molecule is repaired using homologous sequences. A strand in the broken DNA searches for a homologous region in an intact chromosome to serve as the template for DNA synthesis. The restoration of two intact DNA molecules results in the exchange, reciprocal or nonreciprocal, of genetic material between the intact DNA molecule and the broken DNA molecule.
Identifier: GO:0000724
Synonyms: HDR; homologous recombinational repair; homology-directed repair; HRR; Rad51-dependent recombinational repair; Rhp51-dependent recombinational repair
Parent terms: is a recombinational repair; is a double-strand break repair
Child terms with annotated genes: double-strand break repair via break-induced replication (12); double-strand break repair via synthesis-dependent strand annealing (14); replication-born double-strand break repair via sister chromatid exchange (4)
Aspect: biological process
Evidence codes: IBA biological aspect of ancestor; IDA direct assay; IEA electronic annotation; IMP mutant phenotype; ISS sequence or structural similarity; NAS non-traceable author statement; TAS traceable author statement

Genes annotated directly (92):
- AP5S1 (adaptor related protein complex 5 subunit sigma 1): involved in, IMP PMID:20613862; IEA
- AP5Z1 (adaptor related protein complex 5 subunit zeta 1): involved in, IMP PMID:20613862
- ASTE1 (asteroid structure-specific endonuclease 1): involved in, IMP PMID:34354233; IEA
- ATM (ATM serine/threonine kinase): involved in, IDA PMID:10802669; IEA
- AUNIP (aurora kinase A and ninein interacting protein): involved in, IDA PMID:29042561; IBA
- BLM (BLM RecQ like helicase): involved in, NAS PMID:11309417; IDA PMID:23543748; IBA; IEA
- BRCA1 (BRCA1 DNA repair associated): involved in, IDA PMID:17349954; IDA PMID:28398198; IBA
- BRCA2 (BRCA2 DNA repair associated): involved in, IDA PMID:12442171; IDA PMID:15937124; IDA PMID:17515903; IDA PMID:17515904; 9 more
- BRD9 (bromodomain containing 9): involved in, IDA PMID:32457312
- CHD4 (chromodomain helicase DNA binding protein 4): involved in, IMP PMID:25593309
- DMC1 (DNA meiotic recombinase 1): involved in, IEA
- EID3 (EP300 interacting inhibitor of differentiation 3): involved in, NAS PMID:16810316
- EPC1 (enhancer of polycomb 1): involved in, IDA PMID:27153538
- ERCC4 (ERCC excision repair 4, endonuclease catalytic subunit): involved in, IMP PMID:14728600; IBA
- ERCC5 (ERCC excision repair 5, endonuclease): involved in, IMP PMID:26833090
- EXD2 (exonuclease 3'-5' domain containing 2): involved in, IDA PMID:26807646; IBA
- FAN1 (FANCD2 and FANCI associated nuclease 1): involved in, IMP PMID:20603015; IMP PMID:20603016
- FBH1 (F-box DNA helicase 1): involved in, ISS; IBA
- FEN1 (flap structure-specific endonuclease 1): involved in, TAS
- GEN1 (GEN1 structure-specific endonuclease): involved in, IMP PMID:23166748; IBA
- HELLS (helicase, lymphoid specific): involved in, IDA (has input RBBP8) PMID:31802118; IBA
- HELQ (helicase, POLQ like): involved in, IMP PMID:19995904
- HTATSF1 (HIV-1 Tat specific factor 1): involved in, IDA PMID:35597237
- HUS1 (HUS1 checkpoint clamp component): involved in, IBA; IEA
- INIP (INTS3 and NABP interacting protein): involved in, IDA PMID:19683501
- INO80 (INO80 complex ATPase subunit): involved in, IMP PMID:18026119
- INTS3 (integrator complex subunit 3): involved in, IDA PMID:19683501
- KAT5 (lysine acetyltransferase 5): involved in, IDA PMID:27153538; IBA; IEA
- KDM4D (lysine demethylase 4D): acts upstream of or within, IMP PMID:24550317
- LIG3 (DNA ligase 3): involved in, TAS
- MBTD1 (mbt domain containing 1): involved in, IDA PMID:27153538; IDA PMID:32209463
- MCM8 (minichromosome maintenance 8 homologous recombination repair factor): involved in, NAS PMID:22771115; IMP PMID:23401855; IBA; IEA
- MCM9 (minichromosome maintenance 9 homologous recombination repair factor): involved in, IDA PMID:22771115; NAS PMID:22771115; IMP PMID:23401855; IBA; 1 more
- MEIOB (meiosis specific with OB-fold): involved in, ISS; IBA; IEA
- MMS22L (MMS22 like, DNA repair protein): involved in, IMP PMID:21055983; IMP PMID:21055984; IMP PMID:21055985; IDA PMID:27797818; 2 more
- MORF4L1 (mortality factor 4 like 1): involved in, IDA PMID:20332121
- MRE11 (MRE11 double strand break repair nuclease): involved in, IDA PMID:15741314; IDA PMID:24316220; IDA PMID:27814491; IDA PMID:27889449; 9 more
- NABP1 (nucleic acid binding protein 1): involved in, IMP PMID:19605351; IDA PMID:19683501; IBA; IEA
- NABP2 (nucleic acid binding protein 2): involved in, IMP PMID:19605351; IDA PMID:19683501; IBA; IEA
- NBN (nibrin): involved in, IDA PMID:22464731; IDA PMID:23115235; IDA PMID:27814491; IDA PMID:27889449; 5 more
- NSMCE1 (NSE1 component of SMC5/6 complex): involved in, NAS PMID:16810316; IBA
- NSMCE2 (NSE2 SUMO ligase component of SMC5/6 complex): involved in, IMP PMID:16810316; NAS PMID:16810316; IEA; IBA
- NSMCE3 (NSE3 component of SMC5/6 complex): involved in, NAS PMID:16810316
- NSMCE4A (NSE4A component of SMC5/6 complex): involved in, NAS PMID:16810316
- NUCKS1 (nuclear casein kinase and cyclin dependent kinase substrate 1): involved in, IMP PMID:26323318; IBA
- PALB2 (partner and localizer of BRCA2): involved in, IDA PMID:19369211; IDA PMID:19423707; IMP PMID:26323318; IDA PMID:28398198; 2 more
- PDS5B (PDS5 cohesin associated factor B): involved in, NAS PMID:21965664
- POGZ (pogo transposable element derived with ZNF domain): acts upstream of or within positive effect, IMP PMID:26721387
- POLL (DNA polymerase lambda): involved in, IMP PMID:20693240
- POLN (DNA polymerase nu): involved in, IMP PMID:19995904
- PSMD14 (proteasome 26S subunit, non-ATPase 14): involved in, IMP PMID:22909820
- RAD50 (RAD50 double strand break repair protein): involved in, IDA PMID:27889449; IDA PMID:28867292
- RAD51 (RAD51 recombinase): acts upstream of or within, IDA PMID:16428451 | involved in, TAS PMID:12427746; IDA PMID:12442171; IDA PMID:15937124; IDA PMID:17515903; 17 more
- RAD51AP1 (RAD51 associated protein 1): involved in, IMP PMID:17996710; IMP PMID:26323318; NAS PMID:9396801; IBA
- RAD51B (RAD51 paralog B): involved in, IMP PMID:23149936; IEA; IBA
- RAD51C (RAD51 paralog C): involved in, IMP PMID:23149936; NAS PMID:26354865
- RAD51D (RAD51 paralog D): involved in, IMP PMID:23149936; IBA
- RAD52 (RAD52 DNA repair protein): involved in, IEA; IBA
- RAD54B (RAD54 homolog B): acts upstream of or within, IDA PMID:16428451 | involved in, IBA; IEA
- RAD54L (RAD54 like): involved in, IDA PMID:12205100; IDA PMID:32457312; IEA
- RBBP8 (RB binding protein 8, endonuclease): involved in, IMP PMID:26721387; IDA PMID:27814491; IDA PMID:27889449; IDA PMID:30787182; 1 more
- RFWD3 (ring finger and WD repeat domain 3): involved in, IDA PMID:26474068; IDA PMID:28575657; IDA PMID:28575658; IMP PMID:28691929
- RMI1 (RecQ mediated genome instability 1): involved in, IDA PMID:23543748; IBA
- RMI2 (RecQ mediated genome instability 2): involved in, IDA PMID:23543748
- RNF138 (ring finger protein 138): involved in, IMP PMID:26502055; IMP PMID:26502057; IBA
- RNF169 (ring finger protein 169): involved in, IDA PMID:22492721
- RPA1 (replication protein A1): involved in, IMP PMID:17765923; NAS PMID:17765923; IBA
- RPA2 (replication protein A2): involved in, IMP PMID:17765923; NAS PMID:17765923; IBA
- RPA3 (replication protein A3): involved in, IMP PMID:17765923; NAS PMID:17765923; IBA
- SAMHD1 (SAM and HD domain containing deoxynucleoside triphosphate triphosphohydrolase 1): involved in, IDA PMID:28834754; IDA PMID:29670289
- SFPQ (splicing factor proline and glutamine rich): acts upstream of or within, IMP PMID:20813759
- SFR1 (SWI5 dependent homologous recombination repair protein 1): involved in, IMP PMID:21252223; NAS PMID:21252223; IEA; IBA
- SLF1 (SMC5/6 complex localization factor 1): involved in, NAS PMID:16810316
- SLF2 (SMC5/6 complex localization factor 2): involved in, NAS PMID:16810316
- SLX1A (structure-specific endonuclease subunit SLX1A): involved in, IMP PMID:19595721; IDA PMID:19596236; IBA
- SLX4 (SLX4 structure-specific endonuclease subunit): involved in, IMP PMID:19595721; IMP PMID:19596235; IDA PMID:19596236
- SMC5 (structural maintenance of chromosomes 5): involved in, IMP PMID:16810316; NAS PMID:16810316; IBA
- SMC6 (structural maintenance of chromosomes 6): involved in, NAS PMID:16810316; IBA
- SPIDR (scaffold protein involved in DNA repair): involved in, NAS PMID:21965664; IMP PMID:23509288; IMP PMID:27967308; IDA PMID:34253720; 4 more
- SWI5 (SWI5 homologous recombination repair protein): involved in, IMP PMID:21252223; NAS PMID:21252223; IBA; IEA
- SWSAP1 (SWIM-type zinc finger 7 associated protein 1): involved in, IMP PMID:21965664; NAS PMID:21965664; IDA PMID:30926776; IDA PMID:34253720; 3 more
- TONSL (tonsoku like, DNA repair protein): involved in, IMP PMID:21055983; IMP PMID:21055984; IMP PMID:21055985; IDA PMID:27338793; 3 more
- TOP3A (DNA topoisomerase III alpha): involved in, IDA PMID:23543748
- TOPBP1 (DNA topoisomerase II binding protein 1): involved in, IDA PMID:26811421; IDA PMID:35597237
- UBE2N (ubiquitin conjugating enzyme E2 N): acts upstream of, IMP PMID:17349954
- UHRF1 (ubiquitin like with PHD and ring finger domains 1): involved in, TAS PMID:33939809
- XRCC2 (X-ray repair cross complementing 2): involved in, IMP PMID:23149936; IEA; IBA
- XRCC3 (X-ray repair cross complementing 3): involved in, IMP PMID:23149936; NAS PMID:26354865
- YY1 (YY1 transcription factor): involved in, IMP PMID:18026119
- ZFYVE26 (zinc finger FYVE-type containing 26): involved in, IMP PMID:20613862; IEA
- ZMYND8 (zinc finger MYND-type containing 8): involved in, IMP PMID:25593309
- ZSWIM7 (zinc finger SWIM-type containing 7): involved in, IMP PMID:21965664; NAS PMID:21965664; IDA PMID:34253720; IDA PMID:39169038; 3 more

Genes annotated directly: involved in, IBA (11):
RECQL4 WDR48 PPP4C RPA4 SEM1 RECQL HUS1B WRN ANKLE1 REV3L RECQL5

Complexes and other annotated entities (12):
- SLX1-SLX4 structure-specific endonuclease complex: involved in, IDA PMID:19596236
- SMC5-SMC6 SUMO ligase complex, NSE4EA variant: involved in, NAS PMID:16810316
- BTR double Holliday Junction dissolution complex: involved in, IDA PMID:23543748
- SMC5-SMC6 SUMO ligase complex, EID3 variant: involved in, NAS PMID:16810316
- CX3 complex: involved in, NAS PMID:26354865
- MCM8-MCM9 DNA helicase complex: involved in, NAS PMID:22771115
- Replication protein A complex, RPA2 variant: involved in, NAS PMID:17765923
- SOSS1 complex: involved in, IDA PMID:19683501
- SHU complex: involved in, NAS PMID:21965664
- SOSS2 complex: involved in, IDA PMID:19683501
- BRCA1-PALB2-BRCA2 homologous recombination DNA repair complex: involved in, IDA PMID:28398198
- SWI5-SFR1 recombination accessory factor complex: involved in, NAS PMID:21252223

Further genes annotated to more specific terms (17):
CDC45, CDC7, FANCB, FANCM, GINS2, GINS4, MCM2, MCM3, MCM4, MCM5, MCM6, MCM7, MCMDC2, MUS81, NIPBL, RAD21, RAD21L1
